# intellectual developmental disorder with autistic features and language delay, with or without seizures

Organism: Homo sapiens
Source: Alliance of Genome Resources disease annotations
Evidence codes: IAGP association of genotype and phenotype; IEA electronic annotation

An autosomal dominant intellectual developmental disorder that is characterized by global developmental delay, variable intellectual disability, impaired speech development, and behavioral abnormalities, most commonly on the autism spectrum and that has material basis in heterozygous mutation in the TANC2 gene on chromosome 17q23.

Associated genes (2):
- TANC1 (tetratricopeptide repeat, ankyrin repeat and coiled-coil containing 1): implicated via orthology, IEA based on rols (Dme)
- TANC2 (tetratricopeptide repeat, ankyrin repeat and coiled-coil containing 2): implicated, IAGP | implicated via orthology, IEA based on rols (Dme)

Identifier: DOID:0081430
Synonyms: IDDALDS; TANC2-RELATED CONDITION
Parent terms: is a autism spectrum disorder; is a autosomal dominant intellectual developmental disorder; is a epilepsy; is a Language Development Disorders
